Organism: Danio rerio
Source: Gene Ontology annotations
Aspect: molecular function
Evidence codes: IEA electronic annotation

Genes annotated directly (2):
- hykk.1: enables, IEA
- hykk.2: enables, IEA

GO term: hydroxylysine kinase activity
Catalysis of the reaction: erythro-5-hydroxy-L-lysine + GTP = 5-phosphonooxy-L-lysine + GDP + 2 H+.
Identifier: GO:0047992
Parent terms: is a phosphotransferase activity, alcohol group as acceptor; is a amino acid kinase activity
